# TET1 (tet methylcytosine dioxygenase 1)

Organism: Homo sapiens
Source: ChEA3 tissue library, circulatory
Content: genes co-expressed with the factor in samples of this tissue

Co-expressed genes (300):
CCDC148, RP11-453N18.1, CAPS2, TRAPPC3L, CCDC171, PGBD2, ZNF670-ZNF695, GALR1, RP11-504P24.3, EYS, ZNF154, NXNL2, MAGI2, KCNT2, TMC2, RP11-33B1.1, FGF13, ZNF471, SLC25A36, KANSL1L, SPATA6L, SYN3, ZNF233, ZNF37A, GRIA1,
PRDM5, TET2, CCDC122, CTD-2554C21.2, ENPEP, ADAM32, MKLN1, CFAP69, EFCAB13, SCART1, CCDC125, STK33, TEX35, ERVW-1, RP11-646I6.3, ZNF529, PURA, CDKL5, ATP10B, OLA1P3, KIAA0825, TPH2, AKR1B15, ASH1L, LHFPL5,
MTRFR, IGFL4, ZNF680, ZNF470, DDHD1, AL023806.1, MBD5, NUDT16L2P, ACSM2A, B4GALNT2, ARID2, CYB5R4, AP002962.1, ASB4, BLOC1S6, ZDHHC15, GPR155, UTS2B, PCDHA4, ZNF280D, ARHGEF9, MUC20, ZEB2, SOX5, DPY19L2P2,
RP11-9J18.1, C4BPB, ZNF445, RPAP2, ZSCAN30, HTN1, UNC80, RP11-455G16.1, UBN2, TPRXL, CFL1P1, CLN5, EPPIN, AC024560.3, ANKLE1, POU5F2, FAM47E, REV3L, EFCAB5, CYP46A1, SPEF2, AP3B2, STK3, VNN3P, SZT2,
ADH4, KMT2C, TBC1D32, NOPCHAP1, ZNF480, VPS13B, RABGAP1L, ABO, ARHGEF6, LASP1NB, ZNF44, TEX9, DIP2C-AS1, CCDC30, NF1, RP11-157K17.5, TIGD1, CCDC144BP, SHPRH, GLB1L3, LNPEP, KCNJ13, CCDC144A, ZNF292, APOL6,
ADGRL3, BMS1P1, SPATA6, GCSAML, CD302, EFHC1, TMEM45A, DYNAP, CC2D2B, MON2, CHP2, CD180, HLA-L, KLRD1, AGO3, CCDC169, SERPINA10, ZNF264, OPHN1, SULT1C5P, DLG2, SHC4, ZNF283, RP11-484L7.2, LPP,
INTU, AC073333.1, RDH16, FER, ZNF788P, FAM151B, GOLGA2P5, RP5-1021I20.4, KIAA2012, PATE4, ABCC9, HEYL, CTD-2311M21.2, SFT2D2, N4BP2L2, RP11-749H20.3, TTC34, ZNF546, DELEC1, AC092881.1, LRRC25, RP11-153M7.3, IFNW1, KPNA5, SSBP2,
POU2F1, CYB5R5, MTO1, POLR1HASP, PLG, CARINH, LRRTM2, NEDD4, ACSS3, WDFY2, NBEAL1, AACSP1, SMIM8, NEURL1B, ZNF814, AC008072.1, NPAP1, GOLGA8N, ZBTB20, GADL1, UGT1A7, POTEC, KCNV1, GPATCH2L, PPM1A,
ATP8B4, ZC3H11D, CHD9, ZNF91, SNX13, C8orf34, HIPK3, FRK, MTND4LP9, SPTLC3, KLF8, WDPCP, SOX6, ZNF780B, INPP4B, TAOK1, INO80D, SYT15, RP3-415N12.1, CCDC83, MIPOL1, TAC4, TMEM182, ZNF667, C12orf76,
ZFP14, ZNF483, EFCAB6, KIAA1328, NOTCH2NLA, SSPN, NFX1, ITGA1, CSF1R, ASPA, PCNX1, PUS7L, MARCHF1, BRWD1, ARHGAP5, ORC4, RORA, SLC60A2, XRCC2, ZNF506, ATP9B, NTRK3, FAM228B, WHAMMP3, ZNF37BP,
GABPB2, USF3, TBL1XR1, PDE6A, ABCA10, LINC02898, RP11-226E21.4, SREK1, RP11-308D16.2, MGAT4C, ZBTB37, CRYBG3, NFAT5, BAZ2B, OMG, ACSBG1, FTO, PTAR1, TMEM212, ZNF141, MYSM1, ANKRD20A19P, ZNF224, CYSLTR2, LDLRAD4,
TBC1D8B, ARHGAP42, ODF2L, ZBTB44, ARID1B, PHC3, SAMD8, ZNRF2, B3GAT1, LECT2, DGCR5, ZNF347, APOL4, ZMYM6, JAM2, DENND1B, C2orf92, PTGR2, ZNF793, AP000769.1, PCCA, CPLANE1, PPP1R12B, SYCP1, EBF1
